Organism: Homo sapiens
Source: ChEA3 tissue library, colon
Content: genes co-expressed with the factor in samples of this tissue

Co-expressed genes (300):
RBM42 COMMD5 TMEM11 HCFC1R1 BRMS1 TECR SPIN2B ZBTB45 CIAPIN1 LAMTOR1 POLD4 SLC25A38 BOLA2 ZNF771 CDK2AP2 ALKBH3 NDUFA12 RP11-599B13.6 SIGIRR C1orf122 NAA38 TSPO RBKS COMMD3-BMI1 PEX16
GEMIN7 PIGBOS1 TAB1 KRTCAP2 PMS2P7 FDX1 DEGS2 MICOS13 RABAC1 HMGN3 MRPS6 OCEL1 SPATA2L PRR34 HGH1 CYP39A1 TM9SF1 HSD17B1 TREX1 ABHD8 NTHL1 AUP1 ATG5 CIDECP1 SNRNP40
CISD1 ZNF691 WDR83OS UBALD2 CDK9 PPAN BLOC1S2 CHMP6 ELOB PRRT3 TOP3A RAB11B SOX30 TEN1 BTD PRMT7 C14orf93 TMEM238 ZNF767P P2RY6 DNAJC17 HTRA2 DTNBP1 KRTCAP3 CXCR3
UBE2L3 PIP4P2 ALG3 RCE1 NDUFB2 B3GAT3 NDUFB6 ZNF282 HCG4P7 DCXR REEP4 SPSB3 RPF1 TPST2 RAB19 DHRSX FXYD1 MPC1 MIEN1 FAM120AOS JOSD2 WDR48 PTGER2 INHCAP TMEM185A
LMAN2L LXN ZXDA ABI3 ANG NUDT22 LMF1 MRPL44 ANTKMT TBC1D10A ZNF576 ATP5PO TP53I13 TANGO2 ATP6V1G1 MIF4GD TMEM238L GALT AC104532.2 GLYCTK SDHAF1 LSM2 MAP1LC3A TSTD1 HAUS7
COX17 MED19 MTLN TYROBP TMEM42 SUPT5H NOXO1 ZDHHC4 PEX14 PMS2P4 MIIP SNU13 RNF5 SYNJ2BP-COX16 RPP25L ATP6V1F BIN3 IGHMBP2 RP11-43F13.1 MFSD6L SUGT1 TCN2 CLEC3B LYPLA2 WASH3P
TMEM102 RRAS PRKAR1B PIN1 HIC1 STX5 ELMO3 PCTP PLEKHB1 FIS1 ERCC1 SNAPC2 ABHD13 METTL25 C15orf61 IMP3 SLC75A1 DYRK4 ZNF232 NPHP3-ACAD11 GABARAP DCAKD IGKV1-39 COA6 DDX49
FKBP2 ASCC1 ZNF580 TIMM10B YIPF2 EIF4EBP3 CCDC159 POLR2I SIRT7 DGUOK CNKSR1 EXOSC5 MED4 ABCC11 SLC61A1 SIL1 RP11-1021N1.1 DPM2 TRPT1 RNF25 DPAGT1 NDUFA3 MRPL48 PIK3R4 SCFD1
MRPL43 SLC38A12 PGAP2 CENPM BLNK ZFPL1 DAD1 POLR3GL GNG10 RP11-561C5.4 RNF146 TEFM C8orf82 CDPF1 AGK RBM45 ATP6V0D1 HEATR3 BLVRB DUSP28 ARV1 MAGEH1 PRR5 TAPBP COMMD7
MED29 OGFOD2 COPE SSR3 TIGAR METTL26 ZDHHC13 HSD17B10 RNASEH2C C19orf53 MS4A4A CUTA BCL2L2-PABPN1 SPSB1 CRB3 FCER1G ACOX3 HMOX2 IFIH1 BOLA2B FAM174C CMTM7 CASP9 MED30 BOLA3
RWDD3 COX7B PRIMPOL PCSK1N PDSS2 TICAM2 NELFE LRRC24 ACBD3 HSD17B7P2 ZNF706 LEMD3 DHRS4L2 AC011513.3 NDUFA8 HCG4B BORCS8-MEF2B P2RY10 RBX1 TPGS1 BLOC1S4 BABAM1 RP11-80H5.5 MAIP1 BACC1
GGT5 DPM3 CD58 MRPL12 PLA2G10 POLE4 U2AF1 TUBGCP2 ZNHIT6 TMUB1 AARSD1 CXXC5 IP6K2 FAM174B OTUB1 MDP1 MRPL11 MOSPD3 SLC29A3 MRPL16 PMVK FLYWCH2 RABGGTA ATP5IF1 TMEM131L

Transcription factor: THAP3 (THAP domain containing 3)
